# Bronchogenic cyst

Organism: Homo sapiens
Source: Enrichr library Rare Diseases AutoRIF ARCHS4 Predictions
Set type: genes associated with a disease
Resource: https://amp.pharm.mssm.edu/geneshot/

Genes (200):
RRBP1, F11, ADH1A, CFHR4, AADAC, BHMT2, C3P1, ASGR2, FGB, SERPIND1, UGGT1, C1S, CPN2, APOC3, HNF4A, SERPINF2, ADH1C, ATRN, SERPINC1, PROC, OTC, TMEM176A, FURIN, MAN1A1, AOX1,
CERS2, GJB1, OGDH, SLC22A1, MGAT4B, UGT1A4, HAO1, POR, C6, SERPINA1, SAA4, ENTPD5, TAT, RGN, ADH4, TBC1D2B, PLG, ARG1, FMO3, INHBC, UGT2B4, SLC39A14, CFI, RREB1, ACSM2A,
AGT, APCS, ITIH3, ALDH4A1, UROC1, APOH, FABP1, ITIH1, GRAMD4, APOF, TLN1, MBL2, TMEM176B, TMPRSS6, AGXT2, HPR, FTCD, ANGPTL3, AKR1C4, CFB, C4B, VTN, SLC38A10, ANG, GLYAT,
DNM2, FGA, SERPINA4, HPD, CFH, SPTBN1, C8A, TJP2, CYP2E1, ITIH4, ALB, ORM1, NUCB1, TDO2, H6PD, CYP2C9, PLD1, ACADVL, CYP8B1, HAO2, RBP5, CFHR5, PAH, SEC16B, NR1H4,
SLC38A3, MAT1A, ABCB4, ACOX2, A1CF, ADH6, HPN, RARRES2, KNG1, NR1I2, CPT1A, UGT2B7, ACSM5, F7, RP4-608O15.3, MST1, FGG, DPYS, GYS2, ANO6, CYP4F2, HSD17B6, APOC1, ORM2, SLC2A2,
MTND4P20, G6PC1, AMBP, TF, TEP1, EPHX1, BLTP2, PRODH2, UBR4, C3, SERPINA7, PCK2, MAOB, EHHADH, PARP4, CYP2C8, C1RL, GLUD1, KHNYN, BAAT, GLYCTK, HGD, HP, HGFAC, ABCG8,
F2, SLC22A7, AGXT, UGT2B10, NPLOC4, PLGLB2, CPB2, ARFGEF2, RP11-903H12.5, ZDHHC5, F13B, ADH1B, CYP2D6, LPA, RP5-966M1.6, APOC2, F9, ACSM2B, C8B, TFR2, ABCB11, C9, HPX, SLC17A4, C4BPA,
CYP4A11, TMBIM1, SELENOP, PCK1, IGFALS, AFM, PON1, SLC27A2, SLCO1B1, FMO5, SERPINA10, FGL1, TGOLN2, SLC25A47, AGFG2, C4A, ESYT2, APOA5, APOC4-APOC2, MYO1D, CFHR2, GC, CYP4A22, CFHR3, STEAP3
